Set: GOBP_ERK1_AND_ERK2_CASCADE
Species: Homo sapiens
Database: MSigDB 2026.2.Hs, GO biological process
Description: ERK1 and ERK2 cascade
Exact source: GO:0070371

Members (301):
ABCA7, ACE2, ACKR3, ACTA2, ADCYAP1, ADIPOQ, ADORA2A, ADRA1A, ADRB3, AGER, AKAP12, ALKAL1, ALKAL2, ALOX15, ANGPT1, APELA, APIP, APOE, APP, ARHGAP8, ARRB1, ARRB2, ATF3, BMP2, BMPER,
BRAF, BTLA, C5AR1, CALCR, CARD9, CASR, CCL11, CCL19, CCL21, CCL3, CCN1, CCN2, CCR1, CCR7, CD36, CD44, CD74, CDK1, CEACAM1, CFLAR, CHI3L1, CHRNA10, CHRNA7, CHRNA9, CIB1,
CNKSR3, CRKL, CRYBA1, CSF1R, CSK, CTSH, CX3CL1, CXCL17, DAB2, DAB2IP, DDR2, DDT, DENND2B, DLG1, DNAJC27, DRD2, DSTYK, DUSP1, DUSP10, DUSP15, DUSP26, DUSP29, DUSP3, DUSP4, DUSP5,
DUSP6, DUSP7, DUSP9, EDN1, EGF, EGFR, EIF3A, EMILIN1, EPHA2, EPHA4, EPHA7, EPHB1, EPHB2, EPO, ERBB2, ERBB4, ERRFI1, EZR, F2R, F2RL1, FBLN1, FBXW7, FERMT2, FFAR4, FGA,
FGB, FGF1, FGF10, FGF19, FGF2, FGF21, FGF23, FGF4, FGFR2, FGFR3, FGFR4, FGG, FLCN, FLT4, FN1, FPR2, FSHR, GAREM1, GAS6, GBP1, GCG, GCNT2, GLIPR2, GNAI2, GPBAR1,
GPER1, GPNMB, GPR183, GPR55, GSTP1, HAND2, HAVCR2, HMGB1, HRAS, HTR2A, HTR2B, HTR2C, IAPP, ICAM1, IGF1, IL13, IL13RA2, IL1A, IL1B, IL26, INHBA, ITGAV, ITGB1BP1, ITGB3, KARS1,
KDR, KLF4, LGALS9, LMO3, LYN, MAP2K1, MAP2K2, MAP2K7, MAP3K12, MAPK1, MAPK3, MARCO, MC5R, MFHAS1, MIF, MIR126, MIR133A1, MIR133B, MIR138-1, MIR145, MIR185, MIR200C, MIR205, MIR21, MIR221,
MIR23A, MIR24-1, MIR27A, MIR27B, MIR424, MIR503, MIR519D, MIRLET7B, MISO1, MOS, MT3, MTURN, MYC, NAMPT, NDRG4, NECAB2, NEK10, NELFE, NGF, NHERF1, NLRP6, NOD2, NODAL, NOTCH1, NOTCH2,
NOX4, NPNT, NPS, NPSR1, NPY, NPY5R, NRG1, NRP1, NRXN1, NTRK1, OPRM1, OR2AT4, P2RY1, P2RY6, PDE8A, PDE8B, PDGFA, PDGFB, PDGFC, PDGFD, PDGFRA, PDGFRB, PHB1, PHB2, PIN1,
PKHD1, PLA2G2A, PLA2G5, PRKCA, PRKCZ, PRKD2, PRMT5, PRNP, PRXL2C, PSCA, PTGER4, PTK2B, PTPN1, PTPN11, PTPN2, PTPN22, PTPN6, PTPRC, PTPRR, PYCARD, RAMP3, RANBP9, RAP1A, RAPGEF2, RASGRP1,
RGS14, ROS1, RPS6KA6, RRAS, S100A7, SACK1D, SCIMP, SEMA6A, SEMA7A, SERPINF2, SIRPA, SIRT3, SLAMF1, SLC30A10, SMAD4, SOX9, SPRED1, SPRED2, SPRED3, SPRY1, SPRY2, SPRY3, SPRY4, SRC, STYX,
SYK, SYNJ2BP, TEK, TGFB1, THPO, TIPE3, TIRAP, TLR4, TMEM219, TNF, TNFRSF11A, TNFRSF14, TNFSF11, TNIP1, TRAF7, TREM2, TRPV4, VEGFA, VEGFB, WNK2, WNK4, XBP1, YWHAZ, ZDHHC17, ZFP36L1,
ZFP36L2
